GO term: positive regulation of proteasomal ubiquitin-dependent protein catabolic process
Species: Schizosaccharomyces pombe
Database: Gene Ontology annotations
Description: Any process that activates or increases the frequency, rate or extent of the breakdown of a protein or peptide by hydrolysis of its peptide bonds, initiated by the covalent attachment of ubiquitin, and mediated by the proteasome.
Identifier: GO:0032436
Synonyms: up regulation of proteasomal ubiquitin-dependent protein catabolic process; up-regulation of proteasomal ubiquitin-dependent protein catabolic process; upregulation of proteasomal ubiquitin-dependent protein catabolic process
Parent terms: is a regulation of proteasomal ubiquitin-dependent protein catabolic process; is a positive regulation of proteasomal protein catabolic process; is a positive regulation of ubiquitin-dependent protein catabolic process
Regulates: positively regulates proteasome-mediated ubiquitin-dependent protein catabolic process
Child terms with annotated genes: positive regulation of anaphase-promoting complex-dependent catabolic process (5)
Aspect: biological process
Evidence codes: EXP inferred from experiment; IGI genetic interaction; IMP mutant phenotype

Genes annotated directly (5):
- rum1 (CDK inhibitor Rum1): involved in, EXP (happens during mitotic G1 phase; has input cdc13) PMID:9614176
- tor2 (TORC1 serine/threonine protein kinase Tor2): involved in, IMP (has input mei2) PMID:24741065
- ofd1 (2-oxoglutarate and Fe(2+) dioxygenase domain-containing protein 1): involved in, IGI with sre1 (happens during cellular response to hypoxia) PMID:18418381; IMP (has input sre1; part of cellular response to hyperoxia) PMID:22017871
- cig1 (G1/S-specific B-type cyclin Cig1): involved in, IMP (has input rum1) PMID:9430640
- cdc2 (cyclin-dependent protein kinase Cdk1/Cdc2): involved in, IMP (has input rum1) PMID:9430640

Further genes annotated to more specific terms (5):
fzr2, srw1, mfr1, slp1, fzr3
